Organism: Candidozyma auris
Source: Gene Ontology annotations
Aspect: biological process
Evidence codes: IEA electronic annotation

Genes annotated directly (2):
- B9J08_001183: acts upstream of or within, IEA
- B9J08_003776: acts upstream of or within, IEA

GO term: zinc ion import into organelle
The directed import of zinc(2+) from the cytosol, across an organelle membrane, into the organelle.
Identifier: GO:0062111
Parent terms: is a zinc ion transmembrane transport
Child terms with annotated genes: zinc ion import into endoplasmic reticulum (1); zinc ion import into Golgi lumen (1)
